Organism: Homo sapiens
Source: miEAA, NPInter precursor

microRNAs (3):
hsa-mir-181c hsa-mir-181d hsa-mir-421

microRNA set: MAGED1
